Organism: Homo sapiens
Source: Probes & Drugs

Targets (12):
- ADRA1A (adrenoceptor alpha 1A): biochemical pActivity 6.0
- ADRA1B (adrenoceptor alpha 1B): biochemical pActivity 6.0
- ADRA1D (adrenoceptor alpha 1D): biochemical pActivity 6.0
- ADRA2A (adrenoceptor alpha 2A): biochemical pActivity 7.75
- ADRA2B (adrenoceptor alpha 2B): biochemical pActivity 6.8
- ADRA2C (adrenoceptor alpha 2C): biochemical pActivity 6.8
- ALDH1A1 (aldehyde dehydrogenase 1 family member A1): biochemical pActivity 4.4
- HTR3A (5-hydroxytryptamine receptor 3A): cellular pActivity 7.82
- HTR3B (5-hydroxytryptamine receptor 3B): cellular pActivity 7.82
- HTR3C (5-hydroxytryptamine receptor 3C): cellular pActivity 7.82
- HTR3D (5-hydroxytryptamine receptor 3D): cellular pActivity 7.82
- HTR3E (5-hydroxytryptamine receptor 3E): cellular pActivity 7.82

Compound: PD127731
